Phenotype: Acute hepatic failure
Species: Homo sapiens
Database: Human Phenotype Ontology gene annotations
Description: Hepatic failure refers to the inability of the liver to perform its normal synthetic and metabolic functions, which can result in coagulopathy and alteration in the mental status of a previously healthy individual. Hepatic failure is defined as acute if there is onset of encephalopathy within 8 weeks of the onset of symptoms in a patient with a previously healthy liver.
Identifier: HP:0006554
Synonyms: Acute liver failure
Parent terms: is a Hepatic failure
Child terms with annotated genes: Fulminant hepatic failure (7)

Genes with this phenotype in their diseases (28):
- ACAD9 (acyl-CoA dehydrogenase family member 9): Acyl-CoA dehydrogenase 9 deficiency (ORPHA:99901, occasional)
- ATP7B (ATPase copper transporting beta): Wilson disease (ORPHA:905, very frequent); Wilson disease (OMIM:277900, 1/3)
- CACNA1S (calcium voltage-gated channel subunit alpha1 S): Malignant hyperthermia of anesthesia (ORPHA:423, occasional)
- CALR (calreticulin): Budd-Chiari syndrome (ORPHA:131, occasional)
- CYC1 (cytochrome c1): mitochondrial complex III deficiency nuclear type 6 (OMIM:615453, 1/2)
- EIF2AK3 (eukaryotic translation initiation factor 2 alpha kinase 3): Wolcott-Rallison syndrome (ORPHA:1667, frequent)
- F5 (coagulation factor V): Budd-Chiari syndrome (ORPHA:131, occasional)
- FAH (fumarylacetoacetate hydrolase): tyrosinemia type I (OMIM:276700); Tyrosinemia type 1 (ORPHA:882, occasional)
- GPR35 (G protein-coupled receptor 35): Primary sclerosing cholangitis (ORPHA:171, very rare)
- HADH (hydroxyacyl-CoA dehydrogenase): Hyperinsulinism due to short chain 3-hydroxylacyl-CoA dehydrogenase deficiency (ORPHA:71212, very rare)
- HLA-B (major histocompatibility complex, class I, B): Stevens-Johnson syndrome (ORPHA:36426, occasional)
- IKZF1 (IKAROS family zinc finger 1): Stevens-Johnson syndrome (ORPHA:36426, occasional)
- ITCH (itchy E3 ubiquitin protein ligase): Syndromic multisystem autoimmune disease due to Itch deficiency (ORPHA:228426, occasional)
- JAK2 (Janus kinase 2): Budd-Chiari syndrome (ORPHA:131, occasional)
- LARS1 (leucyl-tRNA synthetase 1): infantile liver failure syndrome 1 (OMIM:615438)
- LIPA (lipase A, lysosomal acid type): lysosomal acid lipase deficiency (OMIM:278000, 1/1); Wolman disease (OMIM:620151, 1/1)
- MEFV (MEFV innate immunity regulator, pyrin): Familial Mediterranean fever (ORPHA:342, occasional)
- MPV17 (mitochondrial inner membrane protein MPV17): mitochondrial DNA depletion syndrome 6 (hepatocerebral type) (OMIM:256810, 11/11)
- MST1 (macrophage stimulating 1): Primary sclerosing cholangitis (ORPHA:171, very rare)
- NBAS (NBAS subunit of NRZ tethering complex): infantile liver failure syndrome 2 (OMIM:616483)
- POLG (DNA polymerase gamma, catalytic subunit): mitochondrial DNA depletion syndrome 4a (OMIM:203700, 2/3); Spinocerebellar ataxia with epilepsy (ORPHA:254881, frequent)
- RINT1 (RAD50 interactor 1): infantile liver failure syndrome 3 (OMIM:618641)
- RYR1 (ryanodine receptor 1): Malignant hyperthermia of anesthesia (ORPHA:423, occasional)
- SCYL1 (SCY1 like pseudokinase 1): Acute infantile liver failure-cerebellar ataxia-peripheral sensory motor neuropathy syndrome (ORPHA:466794, frequent)
- SEMA4D (semaphorin 4D): Primary sclerosing cholangitis (ORPHA:171, very rare)
- TCF4 (transcription factor 4): Primary sclerosing cholangitis (ORPHA:171, very rare)
- TRMU (tRNA mitochondrial 2-thiouridylase): acute infantile liver failure due to synthesis defect of mtDNA-encoded proteins (OMIM:613070, 13/13)
- ZNFX1 (zinc finger NFX1-type containing 1): immunodeficiency 91 and hyperinflammation (OMIM:619644, 3/15)

Further genes annotated to more specific terms (6):
- KRT18 (keratin 18)
- IL18BP (interleukin 18 binding protein)
- XIAP (X-linked inhibitor of apoptosis)
- SH2D1A (SH2 domain containing 1A)
- GFM1 (G elongation factor mitochondrial 1)
- POLG2 (DNA polymerase gamma 2, accessory subunit)
